# KARPAS299_HAEMATOPOIETIC_AND_LYMPHOID_TISSUE

Organism: Homo sapiens
Source: Harmonizome dataset CCLE Cell Line Proteomics
Set type: cell line
Association: gene-cell line associations by differential expression of genes across cell lines
Measurement: protein expression by mass spectrometry

Anaplastic Large-Cell Lymphoma ALK Positive cell line (Cancer Cell Line Encyclopedia)

Genes (327):
RFK, TMEM70, FOXC1, EPHB2, KIAA1549, BUD23, GZF1, TMEM115, NRGN, PLP1, S100P, MPLKIP, NUDT12, RCC1L, CHD1, GALNT3, FOXM1, BAIAP2, C8orf33, LZTFL1, DYNC1I1, FAM76B, ST6GAL1, ZFHX3, MTG2,
SH3BGRL2, MRPS28, MYH3, MED11, PALS1, NHSL1, POC1B, PPRC1, APP, SORT1, GOPC, SCRN1, EPN2, ELK1, STXBP6, BCR, HEXIM1, DCAKD, ATE1, EPHA6, MRPL46, GLDC, PTGR3, PRODH, GNB3,
SEPTIN5, GNPTAB, ARL8B, MMACHC, PCSK9, MRPS16, TTC17, CYB561A3, NUP133, ADNP2, MCAT, USP1, TEX2, TIMM17B, CCDC124, VANGL1, PXN, TBC1D17, STAM2, CENPM, MINDY3, FGF2, CLIP2, CEACAM5, PDCD6,
PIP4P2, KRT80, GPATCH8, RELL1, HYOU1, CDKL5, ALKBH4, HAGH, ITGB5, PSMB5, SLBP, ARMC10, STK38, HTRA1, NDUFA11, TCHP, BRD8, NADK, ITGB8, MCU, KRT9, COL4A1, CDC42SE1, PNMA5, CLASP1,
ADISSP, ZMYM4, TMEM134, NFKBIB, C1orf116, NRAS, CENPV, KHSRP, RAD51, REPS2, HLA-A, THUMPD2, ITGB4, NXT1, CDH3, DUSP23, AP2A2, MTHFD1L, CAMSAP2, AFG3L2, HMGCS2, NEFH, DAP, IGF2BP3, GFPT1,
KDELR3, RPA3, ATG101, ENTPD6, XPNPEP1, ITFG1, CORO2B, ULK3, SMURF1, ATG13, VGF, ZFHX4, NME6, PSMD2, DIP2C, P3H3, PRKACB, NCOA6, INO80, PMPCB, C1QBP, AP1G1, ZNF184, NEMF, FSCN1,
VCL, AKR1B15, RAB28, DNAJC5, DSC2, STT3A, TMEM67, ME3, RRP7A, SLC12A9, LMF2, NAV1, CHAF1B, KIF13A, HEMGN, UTRN, PHLDB1, BTBD1, SH2D2A, MRFAP1, SLC25A25, MRPS33, MRPL14, RNF7, CIT,
NGRN, KMO, IL17RA, GOLGA4, PLEKHB2, DHTKD1, BCL7A, OSBPL10, APOC3, SMG7, SLC17A5, MTCO2P12, MTRES1, WASHC4, SRPRB, ARL6IP4, HDDC3, NEDD4, MAP4, API5, SLC25A46, PURG, ASAP1, PSMA7, CCL13,
SNX9, SREBF1, DPM1, SCO1, PSMA1, MRPL4, NCAPG, KDM2B, PLXNA3, PRKAR2A, FKBP3, CDH11, TMEM219, GAPDHS, MAP7D3, AP2A1, SKP1, SPINT2, MAU2, MIDEAS, LGMN, ATP5ME, DOK3, INTS11, ATG3,
COMTD1, GLMP, ZNF609, SOD2, TP53I11, SLC30A9, RAD21, PCGF2, SS18L1, DNAJA2, NCBP3, WDTC1, MMP14, NDUFB5, PARVB, TMEM248, WDR54, TXNIP, TAGLN, FN3K, TAF12, SYTL2, PSMA6, EPB41L1, IMPACT,
RILPL1, DKK3, SH3BP2, A2M, ZMYND8, EPM2AIP1, CUL1, CENPU, NDUFAF1, HNRNPC, ATP11C, STON1, SUCLG2, EIF1AX, SPTBN4, TEPSIN, TAFAZZIN, KIF3A, TRIM9, CLIC2, PEX6, MREG, CBFA2T2, RPTOR, EDC3,
PSMD14, CKMT2, BCORL1, GARS1, PRDM2, RCOR2, PKHD1L1, PALM2AKAP2, EED, ADAP1, MED12, AP1M1, DLG5, RWDD1, BACC1, PPP6R3, PACSIN2, NHERF2, CDCA7L, SAMD9, R3HDM4, FAM117B, UCHL1, TCEANC2, CYBRD1,
SELENOT, EVI5, BAX, PPIC, TPRN, NXF1, TMTC3, BMS1, ZNF580, NT5DC3, RAB4B, SASS6, LUC7L3, CALD1, PPP4C, DAB2, MED6, PHC1, MRPL57, LEO1, RETREG2, EI24, IFT52, CCDC137, MB21D2,
INTS12, GEMIN5

Link: https://depmap.org/portal/cell_line/KARPAS299_HAEMATOPOIETIC_AND_LYMPHOID_TISSUE
